Organism: Saccharomyces cerevisiae S288C
Source: Gene Ontology annotations
Aspect: biological process
Evidence codes: IBA biological aspect of ancestor; IDA direct assay; IEA electronic annotation; IMP mutant phenotype

Genes annotated directly (2):
- AIM7 (Aim7p): involved in, IDA PMID:20362448; IEA; IBA
- CRN1 (coronin): acts upstream of or within positive effect, IDA PMID:39826693; IMP PMID:39826693

GO term: actin filament debranching
An actin filament severing process that results in the removal of actin filament branches specifically at the branch points.
Identifier: GO:0071846
Parent terms: is a actin filament severing
